Gene list: proline transport
Species: Homo sapiens
Database: Harmonizome dataset GO Biological Process Annotations 2023
Description: The directed movement of proline, pyrrolidine-2-carboxylic acid, into, out of or within a cell, or between cells, by means of some agent such as a transporter or pore. (Gene Ontology, GO_0015824)
Link: http://amigo.geneontology.org/amigo/term/GO_0015824
Set type: biological process
Association: gene-biological process associations from curated gene annotations
Measurement: association by literature curation

Genes (9):
SLC1A4, SLC36A4, SLC38A2, SLC3A2, SLC6A15, SLC6A17, SLC6A20, SLC6A7, SLC7A5
